# endometrial microvascular endothelial cell, placenta full term

Organism: Homo sapiens
Source: Human Reference Atlas ASCT+B tables
Organ: placenta full term
References: PMID:8804361; doi:10.1155/2021/6662201; doi:10.1093/humrep/dem265; doi:10.1290/1071-2690(2001)037<0408:IOECFH>2.0.CO;2; doi:10.1093/oxfordjournals.humrep.a136040

Gene markers (2):
MCAM, VWF

Located in: endometrial blood vessel
